Human papillomavirus 105 E2 protein (gene: E2)
Homo sapiens, Enrichr library Virus-Host PPI P-HIPSTer 2020

Set type: human proteins that interact, or are predicted to interact, with a virus or viral protein
Resource: http://phipster.org/

Genes (56):
MDM2, SRSF3, PFAS, YWHAQ, YWHAG, TRIM28, FN1, BAG3, B2M, YWHAH, APP, GABARAP, HNRNPA2B1, CD8A, LRRK2, SUMO2, ESR1, HSP90AA1, U2AF2, HNRNPA0, ITGA4, LILRB1, VCAM1, SYVN1, BRDT,
RBM4, ELAVL1, EVL, CTNNB1, RPL23, UBC, BRCA1, ARHGEF4, EEF1D, NUCLEOLIN, CDK2, SFN, GSK3B, CSNK2A1, STAT1, SRC, YWHAE, TRIB3, GRB2, UBD, YWHAZ, HNRNPA3, TTN, EGFR, ATM,
YWHAB, HNRNPR, RBM44, STAT3, BRD4, NPM1
